Disease: liver benign neoplasm
Species: Homo sapiens
Database: Rat Genome Database disease ontology annotations
Description: Tumors or cancer of the LIVER.
Identifier: DOID:916
Synonyms: epithelial hepatic and intrahepatic bile duct neoplasm
Parent terms: is a endocrine organ benign neoplasm; is a hepatobiliary benign neoplasm; is a Liver Neoplasms
Child terms with annotated genes: hepatocellular adenoma (18); hemangioma of liver (1); hepatic angiomyolipoma (1)
Evidence codes: IEP expression pattern; IMP mutant phenotype; ISO sequence orthology

Genes annotated directly (16):
- MTHFR (methylenetetrahydrofolate reductase): onset, ISO PMID:22213190
- CDKN1A (cyclin dependent kinase inhibitor 1A): ISO PMID:23890812
- KMT5C (lysine methyltransferase 5C): disease progression, ISO PMID:16497704
- EIF4G2 (eukaryotic translation initiation factor 4 gamma 2): ISO PMID:9633945
- MET (MET proto-oncogene, receptor tyrosine kinase): onset, ISO PMID:11956651
- TTPA (alpha tocopherol transfer protein): ISO PMID:9178827
- CBX7 (chromobox 7): ISO PMID:22214847
- NQO1 (NAD(P)H quinone dehydrogenase 1): ISO PMID:24418717
- COL1A1 (collagen type I alpha 1 chain): onset, ISO PMID:21295105
- H2AX (H2A.X variant histone): treatment, ISO PMID:23474136
- TUT4 (terminal uridylyl transferase 4): IMP PMID:24056962
- APOBEC1 (apolipoprotein B mRNA editing enzyme catalytic subunit 1): ISO PMID:9633945
- HSPA4 (heat shock protein family A (Hsp70) member 4): ISO PMID:22213170
- ALDOB (aldolase, fructose-bisphosphate B): ISO PMID:8264573
- MAP2K3 (mitogen-activated protein kinase kinase 3): IEP PMID:24233520
- IL10 (interleukin 10): treatment, ISO PMID:25168696

Further genes annotated to more specific terms (20):
CARM1, TMEM70, MKI67, CTNNB1, MAP3K8, HRAS, UBE2E2, HP, NR1I3, CDKN1B, KRAS, PTEN, PTPN11, NR1H4, CYP2E1, NF1, TSC2, A2M, UNC45A, HNF1A
